Organism: Homo sapiens
Source: GenCC gene-disease validity submissions

Genes (1):
- FAM111B (FAM111 trypsin like peptidase B): moderate (autosomal dominant, Ambry Genetics); moderate (autosomal dominant, ClinGen) PMID:24268661 PMID:26471370; strong (autosomal dominant, Labcorp Genetics (formerly Invitae)) PMID:24268661 PMID:26471370; supportive (autosomal dominant, Orphanet) PMID:24268661; 2 more

Disease: hereditary sclerosing poikiloderma with tendon and pulmonary involvement
Identifier: MONDO:0014310
